autosomal recessive nonsyndromic deafness 61
Rattus norvegicus, Alliance of Genome Resources disease annotations

An autosomal recessive nonsyndromic deafness that is characterized by early childhood-onset moderate to severe sensorineural hearing loss and has material basis in mutation in the SLC26A5 gene on chromosome 7q22.

Identifier: DOID:0110513
Synonyms: autosomal recessive deafness 61; AUTOSOMAL RECESSIVE NONSYNDROMIC HEARING LOSS 61; DFNB61
Parent terms: is a autosomal recessive nonsyndromic deafness
Evidence codes: IEA electronic annotation

Associated genes (1):
- Slc26a5 (solute carrier family 26 member 5): implicated via orthology, IEA based on SLC26A5 (Hsa)
